antiporter activity
Mus musculus, Gene Ontology annotations

Enables the active transport of a solute across a membrane by a mechanism whereby two or more species are transported in opposite directions in a tightly coupled process not directly linked to a form of energy other than chemiosmotic energy. The reaction is: solute A(out) + solute B(in) = solute A(in) + solute B(out).

Identifier: GO:0015297
Synonyms: countertransporter activity; exchange transporter activity; solute:solute antiporter activity
Parent terms: is a secondary active transmembrane transporter activity
Child terms with annotated genes: acetylcholine:proton antiporter activity (1); solute:inorganic anion antiporter activity (33); ATP:ADP antiporter activity (5); carnitine:O-acyl-L-carnitine antiporter activity (1); folate:monoatomic anion antiporter activity (1); monoamine:proton antiporter activity (4); polyamine:proton antiporter activity (1); cystine:glutamate antiporter activity (1); oxoglutarate:malate antiporter activity (1); citrate:succinate antiporter activity (1); arginine:ornithine antiporter activity (2); azole:proton antiporter activity (2); L-lysine:L-arginine antiporter activity (3); metal cation:monoatomic cation antiporter activity (43); bicarbonate:monoatomic anion antiporter activity (16); amino acid:monoatomic cation antiporter activity (5); polyspecific organic cation:proton antiporter activity (2); S-adenosyl-L-methionine:S-adenosyl-L-homocysteine antiporter activity (1); broad specificity neutral L-amino acid:basic L-amino acid antiporter activity (1)
Aspect: molecular function
Evidence codes: IBA biological aspect of ancestor; IDA direct assay; IEA electronic annotation; ISO sequence orthology; ISS sequence or structural similarity; TAS traceable author statement

Genes annotated directly (12):
- Clcn3 (chloride channel, voltage-sensitive 3): enables, IDA PMID:26342074; IDA PMID:28972156; TAS; IDA PMID:24603049
- Clcn4 (chloride channel, voltage-sensitive 4): enables, ISS; ISO
- Slc19a1 (solute carrier family 19 (folate transporter), member 1): enables, ISS; IEA; ISO
- Slc1a5 (solute carrier family 1 (neutral amino acid transporter), member 5): enables, ISO
- Slc22a6 (solute carrier family 22 (organic anion transporter), member 6): enables, IDA PMID:15944205; ISO; IEA
- Slc22a8 (solute carrier family 22 (organic anion transporter), member 8): enables, IDA PMID:15944205
- Slc25a15 (solute carrier family 25 (mitochondrial carrier ornithine transporter), member 15): enables, ISS; ISO; IEA
- Slc35a1 (solute carrier family 35 (CMP-sialic acid transporter), member 1): enables, IDA PMID:30985278
- Slc35d1 (solute carrier family 35 (UDP-glucuronic acid/UDP-N-acetylgalactosamine dual transporter), member D1): enables, IBA; IEA; ISO
- Slc47a1 (solute carrier family 47, member 1): enables, IDA PMID:16641166; IEA; ISO
- Slc7a5 (solute carrier family 7 (cationic amino acid transporter, y+ system), member 5): enables, ISS; ISO; IEA
- Ucp2 (uncoupling protein 2 (mitochondrial, proton carrier)): enables, ISS; IEA; ISO

Genes annotated directly: enables, IEA (14):
Slc25a2, Slc9b1, Slc9a8, Slc9a5, Slc9a1, Slc9a9, Slc9a7, Slc9b2, Slc9d1, Slc9a4, Slc9a2, Slc9a3, Slc9a6, Slc9c1

Genes annotated directly: enables, IEA; ISO (4):
Slc47a2 Slc7a8 Slc6a4 Slc7a9

Genes annotated directly: enables, IBA (10):
Gprasp3, Slc25a42, Slc35c1, Slc35d2, Slc35d3, Slc35e1, Slc35e2, Slc35e3, Slc35e4, Slc35h1

Further genes annotated to more specific terms (76):
Chp1, Chp2, Clcn7, Ghitm, Letm1, Slc11a1, Slc17a6, Slc17a7, Slc18a1, Slc18a2, Slc18a3, Slc18b1, Slc24a1, Slc24a2, Slc24a3, Slc24a4, Slc24a5, Slc25a1, Slc25a11, Slc25a12, Slc25a13, Slc25a14, Slc25a20, Slc25a23, Slc25a24,
Slc25a25, Slc25a26, Slc25a29, Slc25a30, Slc25a31, Slc25a4, Slc25a41, Slc25a5, Slc26a1, Slc26a11, Slc26a2, Slc26a3, Slc26a4, Slc26a5, Slc26a6, Slc26a7, Slc26a8, Slc26a9, Slc30a1, Slc30a10, Slc30a2, Slc30a3, Slc30a5, Slc30a8, Slc30a9,
Slc32a1, Slc35b1, Slc37a1, Slc37a2, Slc37a4, Slc38a3, Slc38a5, Slc41a1, Slc41a3, Slc4a1, Slc4a10, Slc4a11, Slc4a2, Slc4a3, Slc4a4, Slc4a5, Slc4a7, Slc4a8, Slc4a9, Slc7a11, Slc7a6, Slc8a1, Slc8a2, Slc8a3, Slc8b1,
Tmem65
